Gene list: mesodermal cell fate specification (GO:0007501)
Species: Caenorhabditis elegans
Database: WormEnrichr library GO Biological Process AutoRIF
Set type: genes linked to the term through PubMed papers that mention both

Genes (21):
- ceh-24 (Homeobox protein ceh-24)
- end-3 (GATA-type domain-containing protein)
- ceh-20 (Homeobox protein ceh-20)
- mls-2 (Homeobox protein mls-2)
- egl-15 (Myoblast growth factor receptor egl-15;receptor protein-tyrosine kinase)
- mab-5 (Homeobox protein mab-5)
- pax-2 (Paired box protein 2 homolog)
- tbx-43 (T-box domain-containing protein)
- egl-38 (Paired box protein 5 homolog)
- fozi-1 (Formin-homology and zinc finger domains protein 1)
- hlh-8 (Twist-related protein)
- unc-62 (Homeobox protein unc-62)
- end-1 (GATA-type domain-containing protein)
- skn-1 (BZIP domain-containing protein;Protein skinhead-1)
- div-1 (DNA polymerase alpha subunit B)
- cye-1 (G1/S-specific cyclin-E)
- let-381 (Forkhead box protein F)
- ceh-34 (Homeobox protein ceh-34)
- tbx-35 (T-box transcription factor tbx-35)
- pie-1 (Pharynx and intestine in excess protein 1)
- pal-1 (Homeobox protein pal-1)
